spondyloperipheral dysplasia
Xenopus laevis, Alliance of Genome Resources disease annotations

An osteochondrodysplasia characterized by platyspondyly, brachydactyly type E changes, bilateral short ulnae, and mild short stature that has material basis in heterozygous mutation in the COL2A1 gene on chromosome 12q13.11.

Identifier: DOID:0112195
Synonyms: familial spondyloepiphyseal dysplasia; spondyloperipheral dysplasia, short ulna; spondyloperipheral dysplasia-short ulna syndrome; spondyloperipheral dysplasia with short ulna
Parent terms: is a autosomal dominant disease; is a osteochondrodysplasia
Evidence codes: IEA electronic annotation

Associated genes (2):
- col2a1.L (collagen, type II, alpha 1 L homeolog): implicated via orthology, IEA based on COL2A1 (Hsa)
- col2a1.S (collagen, type II, alpha 1 S homeolog): implicated via orthology, IEA based on COL2A1 (Hsa)
